Set: Abnormal Extraembryonic Ectoderm Morphology MP:0010736
Species: Mus musculus
Database: Enrichr library MGI Mammalian Phenotype Level 4 2024
Set type: genes associated with a phenotype
Resource: http://www.informatics.jax.org/

Genes (16):
Acvr1b Atad3a Bmp5 Borcs6 Cul3 Nodal Arc Pagr1a Pofut2 Pou2f1 Ppp1r8 Rab10 Smad1 Taf13 Tfap2c Xist
